LINC01872
Homo sapiens, Enrichr library lncHUB lncRNA Co-Expression

Set type: genes whose expression correlates most with the named gene across public RNA-seq samples
Resource: https://amp.pharm.mssm.edu/lnchub/

Genes (100):
- CCDC197 (coiled-coil domain containing 197)
- TSACC (TSSK6 activating cochaperone)
- CT47A4 (cancer/testis antigen family 47 member A4)
- HJV (hemojuvelin BMP co-receptor)
- ACTL7A (actin like 7A)
- CT47A1 (cancer/testis antigen family 47 member A1)
- ANKRD7 (ankyrin repeat domain 7)
- OSGIN1 (oxidative stress induced growth inhibitor 1)
- C5orf58 (chromosome 5 open reading frame 58)
- TEX44 (testis expressed 44)
- PRR30 (proline rich 30)
- UBQLN3 (ubiquilin 3)
- UGT1A1 (UDP glucuronosyltransferase family 1 member A1)
- PAGE3 (PAGE family member 3)
- UGT1A5 (UDP glucuronosyltransferase family 1 member A5)
- OR4F3 (olfactory receptor family 4 subfamily F member 3)
- CT47A5 (cancer/testis antigen family 47 member A5)
- PAGE2B (PAGE family member 2B)
- CT47A7 (cancer/testis antigen family 47 member A7)
- PRM2 (protamine 2)
- GAGE12H (G antigen 12H)
- TPD52L3 (TPD52 like 3)
- GAGE12J (G antigen 12J)
- BPIFA3 (BPI fold containing family A member 3)
- XPNPEP2 (X-prolyl aminopeptidase 2)
- UGT1A4 (UDP glucuronosyltransferase family 1 member A4)
- ACTL7B (actin like 7B)
- CT47B1 (cancer/testis antigen family 47 member B1)
- PAGE1 (PAGE family member 1)
- TNP1 (transition protein 1)
- CETN1 (centrin 1)
- REC114 (REC114 meiotic recombination protein)
- GAGE12C (G antigen 12C)
- ZPBP (zona pellucida binding protein)
- PDHA2 (pyruvate dehydrogenase E1 subunit alpha 2)
- PRM1 (protamine 1)
- CT47A11 (cancer/testis antigen family 47 member A11)
- ZNRF4 (zinc and ring finger 4)
- UGT1A9 (UDP glucuronosyltransferase family 1 member A9)
- IRGC (immunity related GTPase cinema)
- HSD11B1 (hydroxysteroid 11-beta dehydrogenase 1)
- GAGE2A (G antigen 2A)
- CCDC42 (coiled-coil domain containing 42)
- GAGE12E (G antigen 12E)
- PHF7 (PHD finger protein 7)
- OR5H6 (olfactory receptor family 5 subfamily H member 6)
- CT47A10 (cancer/testis antigen family 47 member A10)
- ACTL9 (actin like 9)
- APOC4 (apolipoprotein C4)
- CT47A8 (cancer/testis antigen family 47 member A8)
- GAGE2E (G antigen 2E)
- C10orf62 (chromosome 10 open reading frame 62)
- UGT1A3 (UDP glucuronosyltransferase family 1 member A3)
- ZNF511-PRAP1 (ZNF511-PRAP1 readthrough)
- HMGB4 (high mobility group box 4)
- PAGE2 (PAGE family member 2)
- TEX38 (testis expressed 38)
- IQCF3 (IQ motif containing F3)
- C16orf78 (chromosome 16 open reading frame 78)
- BOD1L2 (biorientation of chromosomes in cell division 1 like 2)
- ACOT13 (acyl-CoA thioesterase 13)
- OR5H2 (olfactory receptor family 5 subfamily H member 2)
- P3R3URF (PIK3R3 upstream open reading frame)
- CFHR3 (complement factor H related 3)
- GAGE12B (G antigen 12B)
- CT47A6 (cancer/testis antigen family 47 member A6)
- ACTRT2 (actin related protein T2)
- GAGE12D (G antigen 12D)
- CT47A12 (cancer/testis antigen family 47 member A12)
- FUOM (fucose mutarotase)
- PPP3R2 (protein phosphatase 3 regulatory subunit B, beta)
- SCP2D1 (SCP2 sterol binding domain containing 1)
- CCDC70 (coiled-coil domain containing 70)
- IQCF2 (IQ motif containing F2)
- SLC16A11 (solute carrier family 16 member 11)
- PRAP1 (proline rich acidic protein 1)
- GAGE13 (G antigen 13)
- GAGE12G (G antigen 12G)
- KIF2B (kinesin family member 2B)
- CFHR5 (complement factor H related 5)
- GAGE1 (G antigen 1)
- PGK2 (phosphoglycerate kinase 2)
- MASP2 (MBL associated serine protease 2)
- SOAT2 (sterol O-acyltransferase 2)
- GAGE10 (G antigen 10)
- AADAC (arylacetamide deacetylase)
- CMTM2 (CKLF like MARVEL transmembrane domain containing 2)
- SMIM9 (small integral membrane protein 9)
- H1-7 (H1.7 linker histone)
- CT47A3 (cancer/testis antigen family 47 member A3)
- PAGE5 (PAGE family member 5)
- SIGLECL1 (SIGLEC family like 1)
- FMO4 (flavin containing dimethylaniline monoxygenase 4)
- CT47A9 (cancer/testis antigen family 47 member A9)
- POM121L12 (POM121 transmembrane nucleoporin like 12)
- CIMIP4 (ciliary microtubule inner protein 4)
- GK2 (glycerol kinase 2)
- GAGE12F (G antigen 12F)
- TIMM8A (translocase of inner mitochondrial membrane 8A)
- CT47A2 (cancer/testis antigen family 47 member A2)
